neuropeptide receptor binding (GO:0071855)
Caenorhabditis elegans, WormEnrichr library GO Molecular Function GeneRIF Predicted zscore

Set type: genes predicted for the term from their co-expression with genes already linked to it

Genes (200):
aat-5 abts-3 acr-19 acy-2 aex-3 aex-6 aexr-3 amt-3 arrd-17 arrd-6 atln-2 C03H5.6 C26D10.6 cab-1 cah-6 cal-4 camt-1 ccb-1 cdka-1 cest-19 cha-1 cho-1 ckr-1 ckr-2 clh-2
clip-1 cmk-1 cpna-4 cpna-5 cpx-2 D1005.6 daf-37 daf-5 dgk-1 dgk-3 dgk-5 DH11.5 dmsr-1 dmsr-5 dmsr-6 dmsr-8 dop-1 dop-2 dop-5 drn-1 dyn-1 eat-4 egl-2 egl-21 egl-47
egl-8 exp-2 F10E7.9 F19C6.3 F20A1.4 F20D6.8 F21D12.3 F28E10.1 F32B5.7 F54C9.7 F54G2.1 F58H1.7 fbxa-152 flp-1 flp-18 flp-7 flp-9 frm-8 frpr-18 frpr-9 gar-1 gar-2 gbb-1 gbb-2 glb-23
glb-24 glb-25 glc-3 gpa-2 gpa-3 gpa-7 gpcp-1 H01G02.3 H10E21.5 ida-1 ilcr-1 jip-1 jnk-1 K09E9.4 kcc-2 kcnl-1 kcnl-2 kin-1 klu-2 kvs-3 lev-10 lgc-39 lgc-46 lgc-56 lge-1
madd-4 marc-5 mec-1 mfsd-6 mgl-2 mgl-3 mpz-1 nanp-1 nca-2 ncx-4 nep-11 nep-21 nep-26 nhr-157 nlp-1 nlp-13 nlp-14 nlp-18 nlp-55 nlp-8 npr-16 npr-2 npr-3 npr-7 nrsn-1
nrx-1 nssp-61 nssp-70 olrn-1 pde-1 pde-3 pde-4 pdf-1 pdfr-1 pghm-1 pitp-1 plc-1 pll-1 prhg-1 ptl-1 qui-1 rab-3 rbf-1 rgs-6 rimb-1 rpy-1 sbt-1 seb-3 shl-1 sipa-1
slo-2 snt-1 snt-3 snt-4 srsy-2 ssr-2 sta-1 sue-1 sul-2 syd-1 T07F12.4 T12A7.2 T28D6.5 tag-180 tax-6 tbc-16 tbc-8 tom-1 tpa-1 trk-1 trp-1 trp-2 twk-17 twk-2 tyra-3
ubc-17 ubc-21 unc-1 unc-10 unc-103 unc-104 unc-13 unc-17 unc-18 unc-2 unc-41 unc-58 unc-64 unc-7 unc-77 unc-79 unc-80 unc-9 VM106R.1 W05H12.1 xbx-5 Y54G2A.26 ZC581.9 zig-5 ZK265.7
